# nuclear-transcribed mRNA catabolic process, nonsense-mediated decay

Organism: Candida tropicalis MYA-3404
Source: Gene Ontology annotations
Aspect: biological process
Evidence codes: IEA electronic annotation

The nonsense-mediated decay pathway for nuclear-transcribed mRNAs degrades mRNAs in which an amino-acid codon has changed to a nonsense codon; this prevents the translation of such mRNAs into truncated, and potentially harmful, proteins.

Genes annotated directly (1):
- NAM7 (ATP-dependent RNA helicase): acts upstream of or within, IEA

Identifier: GO:0000184
Synonyms: mRNA breakdown, nonsense-mediated decay; mRNA catabolic process, nonsense-mediated; mRNA catabolism, nonsense-mediated; mRNA degradation, nonsense-mediated decay; nonsense-mediated mRNA decay; nuclear mRNA catabolic process, nonsense-mediated decay
Parent terms: is a nuclear-transcribed mRNA catabolic process
